# positive regulation of chemotaxis

Organism: Mus musculus
Source: Gene Ontology annotations
Aspect: biological process
Evidence codes: IBA biological aspect of ancestor; IDA direct assay; IEA electronic annotation; IGI genetic interaction; IMP mutant phenotype; ISO sequence orthology; ISS sequence or structural similarity

Any process that activates or increases the frequency, rate or extent of the directed movement of a motile cell or organism in response to a specific chemical concentration gradient.

Genes annotated directly (15):
- Ccl19 (C-C motif chemokine ligand 19): involved in, IDA PMID:9507024
- Ccl21a (C-C motif chemokine ligand 21 (serine)): involved in, IDA PMID:9507024
- Cttn (cortactin): involved in, ISO; IEA
- Cxcl12 (C-X-C motif chemokine ligand 12): acts upstream of or within, IGI with Tpbg (occurs in fibroblast) PMID:22956548 | involved in, IEA
- Cxcr3 (C-X-C motif chemokine receptor 3): involved in, ISS; ISO
- F2rl1 (F2R like trypsin receptor 1): involved in, IDA PMID:12821670
- Nrp1 (neuropilin 1): involved in, IEA
- Pdgfb (platelet derived growth factor subunit B): involved in, ISS; ISO
- Pdgfrb (platelet derived growth factor receptor, beta polypeptide): involved in, IDA PMID:19019919
- Ppm1f (protein phosphatase 1F (PP2C domain containing)): involved in, ISS; IEA; ISO
- Rarres2 (retinoic acid receptor responder (tazarotene induced) 2): involved in, IDA PMID:17635925; IBA; IEA
- Sucnr1 (succinate receptor 1): acts upstream of or within, IMP (occurs in adipose macrophage) PMID:28382382
- Tgfb1 (transforming growth factor, beta 1): involved in, ISS; IEA; ISO
- Tpbg (trophoblast glycoprotein): acts upstream of or within, IGI with Cxcl12 (occurs in fibroblast) PMID:22956548
- Trem2 (triggering receptor expressed on myeloid cells 2): involved in, IGI with Hc, Ccl2 (occurs in brain; occurs in microglial cell) PMID:28483841

Genes annotated directly: involved in, IEA; ISO (5):
Aif1, Pdgfra, Stx4a, Stx3, Thbs1

Genes annotated directly: involved in, ISO (6):
Wasl Fn1 Hc Cxcr4 P2ry12 Ccl26

Further genes annotated to more specific terms (135):
- Ano6 (anoctamin 6)
- Cxcl10 (C-X-C motif chemokine ligand 10)
- Smoc2 (SPARC related modular calcium binding 2)
- Fpr2 (formyl peptide receptor 2)
- Nedd9 (neural precursor cell expressed, developmentally down-regulated gene 9)
- Mdk (midkine)
- Akt2 (Akt serine/threonine kinase 2)
- Ednra (endothelin receptor type A)
- C1qbp (complement component 1, q subcomponent binding protein)
- Ccr7 (C-C motif chemokine receptor 7)
- Ccl5 (C-C motif chemokine ligand 5)
- Tnfsf18 (tumor necrosis factor (ligand) superfamily, member 18)
- Ccr1l1 (C-C motif chemokine receptor 1 like 1)
- Csf1r (colony stimulating factor 1 receptor)
- Swap70 (SWA-70 protein)
- Il4 (interleukin 4)
- Il23a (interleukin 23, alpha subunit p19)
- Hspb1 (heat shock protein family B (small) member 1)
- Met (met proto-oncogene, receptor tyrosine kinase)
- Cxcl17 (C-X-C motif chemokine ligand 17)
- Adam17 (a disintegrin and metallopeptidase domain 17)
- Dapk2 (death-associated protein kinase 2)
- Ccr1 (C-C motif chemokine receptor 1)
- Vegfc (vascular endothelial growth factor C)
- Ptprj (protein tyrosine phosphatase receptor type J)
- Tmem102 (transmembrane protein 102)
- S1pr1 (sphingosine-1-phosphate receptor 1)
- Il12a (interleukin 12a)
- Pla2g7 (phospholipase A2, group VII (platelet-activating factor acetylhydrolase, plasma))
- C3ar1 (complement component 3a receptor 1)
- F7 (coagulation factor VII)
- Dysf (dysferlin)
- Prkca (protein kinase C, alpha)
- Dscam (DS cell adhesion molecule)
- Pgf (placental growth factor)
- Mstn (myostatin)
- Cxcr2 (C-X-C motif chemokine receptor 2)
- Vegfb (vascular endothelial growth factor B)
- Ccl3 (C-C motif chemokine ligand 3)
- Lbp (lipopolysaccharide binding protein)
- Vegfa (vascular endothelial growth factor A)
- Bmpr2 (bone morphogenetic protein receptor type 2)
- Ripor2 (RHO family interacting cell polarization regulator 2)
- Megf8 (multiple EGF-like-domains 8)
- Mapk3 (mitogen-activated protein kinase 3)
- Ccr6 (C-C motif chemokine receptor 6)
- Artn (artemin)
- Xcl1 (chemokine (C motif) ligand 1)
- Mcu (mitochondrial calcium uniporter)
- Tmsb4x (thymosin, beta 4, X chromosome)
- Gas6 (growth arrest specific 6)
- Pdgfd (platelet-derived growth factor, D polypeptide)
- Creb3 (cAMP responsive element binding protein 3)
- Cmklr1 (chemerin chemokine-like receptor 1)
- Il16 (interleukin 16)
- Edn1 (endothelin 1)
- Akirin1 (akirin 1)
- Csf1 (colony stimulating factor 1 (macrophage))
- Tnfsf14 (tumor necrosis factor (ligand) superfamily, member 14)
- Thbs4 (thrombospondin 4)
- Sell (selectin, lymphocyte)
- Calr (calreticulin)
- Fgf18 (fibroblast growth factor 18)
- Il1b (interleukin 1 beta)
- Ppbp (pro-platelet basic protein)
- Snai2 (snail family zinc finger 2)
- Gpsm3 (G-protein signalling modulator 3 (AGS3-like, C. elegans))
- Cx3cr1 (C-X3-C motif chemokine receptor 1)
- Trem1 (triggering receptor expressed on myeloid cells 1)
- Lpar1 (lysophosphatidic acid receptor 1)
- Prkd2 (protein kinase D2)
- Edn3 (endothelin 3)
- Kdr (kinase insert domain protein receptor)
- Dnm1l (dynamin 1-like)
- Nckap1l (NCK associated protein 1 like)
- Vegfd (vascular endothelial growth factor D)
- Sema5a (sema domain, seven thrombospondin repeats (type 1 and type 1-like), transmembrane domain (TM) and short cytoplasmic domain, (semaphorin) 5A)
- Ptn (pleiotrophin)
- Camk1d (calcium/calmodulin-dependent protein kinase ID)
- Ccl27a (C-C motif chemokine ligand 27A)
- Hmgb1 (high mobility group box 1)
- Cxcl14 (C-X-C motif chemokine ligand 14)
- Slit2 (slit guidance ligand 2)
- Defb25 (defensin beta 25)
- Smad3 (SMAD family member 3)
- Spi1 (Spi-1 proto-oncogene)
- Tiam1 (T cell lymphoma invasion and metastasis 1)
- Ccl2 (C-C motif chemokine ligand 2)
- Oxsr1 (oxidative-stress responsive 1)
- Ccl21b (C-C motif chemokine ligand 21B (leucine))
- Myo1f (myosin IF)
- Casr (calcium-sensing receptor)
- Fgf16 (fibroblast growth factor 16)
- Ccr4 (C-C motif chemokine receptor 4)
- Ntrk3 (neurotrophic tyrosine kinase, receptor, type 3)
- Scg2 (secretogranin II)
- C5ar1 (complement component 5a receptor 1)
- Ntf3 (neurotrophin 3)
- Fgfr1 (fibroblast growth factor receptor 1)
- Fgf2 (fibroblast growth factor 2)
- Il34 (interleukin 34)
- F3 (coagulation factor III, tissue factor)
- Stk39 (serine/threonine kinase 39)
- Ager (advanced glycosylation end product-specific receptor)
- Serpine1 (serine (or cysteine) peptidase inhibitor, clade E, member 1)
- Wnk1 (WNK lysine deficient protein kinase 1)
- Shh (sonic hedgehog signaling molecule)
- S100a14 (S100 calcium binding protein A14)
- App (amyloid beta precursor protein)
- Cx3cl1 (C-X3-C motif chemokine ligand 1)
- Itga2 (integrin alpha 2)
- Cdh13 (cadherin 13)
- Trpv4 (transient receptor potential cation channel, subfamily V, member 4)
- Ccr2 (C-C motif chemokine receptor 2)
- Adam10 (a disintegrin and metallopeptidase domain 10)
- Prkd1 (protein kinase D1)
- Edn2 (endothelin 2)
- Fgf10 (fibroblast growth factor 10)
- Zfp580 (zinc finger protein 580)
- Mospd2 (motile sperm domain containing 2)
- Perp (PERP, TP53 apoptosis effector)
- Ptk2b (PTK2 protein tyrosine kinase 2 beta)
- Rac1 (Rac family small GTPase 1)
- Ccl1 (C-C motif chemokine ligand 1)
- Ptk2 (PTK2 protein tyrosine kinase 2)
- Mapk1 (mitogen-activated protein kinase 1)
- Tirap (toll-interleukin 1 receptor (TIR) domain-containing adaptor protein)
- P2rx4 (purinergic receptor P2X, ligand-gated ion channel 4)
- Cxcl13 (C-X-C motif chemokine ligand 13)
- Cd74 (CD74 antigen (invariant polypeptide of major histocompatibility complex, class II antigen-associated))
- Ccl7 (C-C motif chemokine ligand 7)
- Wnt5a (WNT family member 5A)
- Lgmn (legumain)
- Slamf1 (signaling lymphocytic activation molecule family member 1)
- Rac2 (Rac family small GTPase 2)

Identifier: GO:0050921
Synonyms: up regulation of chemotaxis; up-regulation of chemotaxis; upregulation of chemotaxis
Parent terms: is a positive regulation of response to external stimulus; is a positive regulation of locomotion; is a regulation of chemotaxis
Regulates: positively regulates chemotaxis
Child terms with annotated genes: positive regulation of leukocyte chemotaxis (104); positive regulation of axon extension involved in axon guidance (7); positive regulation of negative chemotaxis (1); positive regulation of positive chemotaxis (28); positive regulation of smooth muscle cell chemotaxis (5); positive regulation of Schwann cell chemotaxis (1); positive regulation of cell chemotaxis to fibroblast growth factor (3); positive regulation of astrocyte chemotaxis (1); positive regulation of endothelial cell chemotaxis (17)
